Organism: Homo sapiens
Source: Enrichr library Rummagene signatures
Set type: gene sets mined from supplementary tables of open-access papers
Resource: https://rummagene.com/

Labelled down (102):
ABCC1, ABTB1, AFMID, AKNAD1, ANKLE2, ARHGAP10, ARPC4, ATOX1, ATP8B1, ATRN, AURKB, CCDC9, CCSER2, CMSS1, CNN1, CORO1C, CORO2A, CRIM1, CUX1, DDX17, DNAJC11, DNPH1, EEFSEC, ERC1, ESYT2,
EXOC6B, FABP6, FANCA, FHIP2A, FLNA, FNDC3B, FTO, HABP4, HAGH, HNRNPA1, HNRNPA1L2, HNRNPA1L3, LMO7, LNX2, LRP6, LTBP2, LYL1, MAGEA1, MAGEA10, MAGEA11, MAGEA12, MAGEA2, MAGEA2B, MAGEA3, MAGEA4,
MAGEA6, MAGEA8, MAGEA9, MAGEA9B, MAP3K4, MCU, MDGA1, MYH10, MYL9, MYOCD, NDE1, NUDC, OXNAD1, PAPSS1, PDLIM5, PDXK, PEDS1, PEDS1-UBE2V1, PGS1, PHF7, PHKG1, PKD2, PLCL2, PPM1D, PRKCE,
PTGES2, PUM2, QTRT2, RBM22, REEP3, RILPL1, RPL13, RPLP1, SAMD4A, SANBR, SERAC1, SLC45A4, SOX5, STARD9, STK39, TBC1D9B, TC2N, THOP1, TMEM135, UBC, UBE2D2, UNC45A, USP45, YAP1, YTHDF2,
ZDHHC17, ZNF827

Set: PMC5669851-oncotarget-08-81825-s004.xls-down TAD Vs NA-Unnamed 13
Study: PMC5669851
